Bipolar Disorder
Homo sapiens, DisGeNET, curated associations

UMLS: C0005586
Class: Mental or Behavioral Dysfunction

Associated genes (477):
HTR2A, S100B, ANK3, CACNA1C, COMT, NCAN, SP4, ADCY2, POLG, FADS2, LMAN2L, BDNF, DRD1, GAD1, NR3C1, GSK3B, ITIH1, MTHFR, SLC6A4, CLOCK, NDUFV2, GRIN2A, ACE, RELN, GRK3,
DRD5, PDE4B, ATP1A3, CAMK2A, NTRK2, POMC, POU3F2, SNAP25, TACR1, AKR1C4, GRIK2, INS, SERPINA1, BHLHE40, NTNG2, NRG1, ZNF804A, DGKH, CHRNA7, TCF4, SYNE1, TENM4, SLC25A4, PBRM1, CACNB2,
NFIX, TCF7L2, TSPAN8, TRANK1, PDE10A, CSMD1, LINC02694, ITIH3, SEC24C, NLGN1, PALB2, ADD3, CD47, DRD2, DRD3, IL6, MAOA, P2RX7, PC, RPS6KA2, SCN2A, SLC6A3, NEK4, TH, TNF,
XBP1, HDAC5, SHANK2, RIMS1, SSBP2, DISC1, ZCCHC2, PACS1, STARD9, TPH2, THSD7A, DAOA, AKT1, GRIN2B, IMPA2, PDLIM5, DRD4, FKBP5, HTR2C, DTNBP1, BMAL1, KCNN3, TRPM2, ERDA1, CSNK1E,
DAO, IL1B, SLC1A2, TPH1, WFS1, BRD1, BCL2, GRIK4, GRM3, HTR1A, IGFBP2, PLA2G1B, PVALB, ST8SIA2, PER3, PPP1R1B, DAOA-AS1, MIR137, ALDH2, APOE, DDC, DUSP6, GRN, GRIN1, IGF1,
NCAM1, NR4A2, PON1, RGS4, RORA, TIMELESS, GPR50, ADCYAP1, AVPR1B, TSPO, CREB1, CRHR1, DBH, DLG3, DPYSL2, ERBB4, ESR1, G6PD, GABRA3, GABRA5, GDNF, GRM7, HTR3A, CXCL8, IMPA1,
INPP1, MMP9, NOTCH4, PIP4K2A, MAPK1, SLC6A2, TLR2, TLR4, HSP90B1, TSNAX, YWHAZ, SYNGR1, HTR3B, NR1D1, SIRT1, HPGDS, GPRC5D, CHRFAM7A, ADARB1, ADCY8, ADRB2, ASMT, BAG1, BCR, CACNA1D,
CHRNB3, CNR1, CNR2, CRH, CRY1, CTLA4, EGR2, EGR3, F9, FABP7, FYN, GFAP, GNAL, GRIA1, GRIA2, GRIA3, GRIK1, GRM5, GSTM1, GSTT1, HLA-G, HSPA4, HSPA5, DNAJB1, HTR1B,
HTR5A, IL1RN, ITPR1, KCNQ2, KCNQ3, MC2R, NOS3, NPAS2, NRGN, PCNT, PFKL, PLA2G2A, PLA2G4A, PTPA, PRKCI, PSEN2, RFX4, S100A10, SAT1, SLC1A3, SLC18A2, SOD2, SST, VIP, YWHAE,
PLA2G6, NAPG, PER2, NDST3, NRXN1, SLC12A6, RASGRP1, NRG3, CUX2, NCS1, WHRN, SORCS2, PROKR2, ANKK1, MDGA1, PGP, MIR212, TSNAX-DISC1, ACTB, ADRA2C, AGT, ALOX12, APOD, ATF4, ATP1A2,
AVP, BCHE, BCL9, BID, BRCA2, CALM2, CASP8, CBS, CCKAR, CHRM2, CRHR2, CRY2, CSRP1, DIO2, DLG4, DLX1, DNAH8, DNMT1, DSCAM, S1PR1, ERBB3, FGFR1, GABRA1, GABRB1, GABRB2,
GABRB3, CBLIF, GLO1, MCHR1, GSTZ1, HLA-DRB1, IFNA1, IFNG, ITGA9, ITGAM, MAOB, MBL2, MFGE8, MMP10, MTHFD1, MT-ND1, MTR, NDUFV1, NEDD4, NNMT, OTX2, PDE4A, PDYN, PGAM1, PIK3C3,
PLCG1, PTGDS, RASGRF1, REN, SCN8A, ST3GAL1, SLC18A1, SMS, SPR, SSTR5, TAC1, TDO2, TGFB1, TGM2, TLL2, NR2E1, TPO, TRPC3, UCP2, VDR, VEGFA, VGF, YWHAH, SYN3, FZD4,
HIP1R, DCLK1, VAPA, MAGI1, RAPGEF5, MAGI2, HMGXB4, TOM1, RNF41, HCG9, CLEC10A, IFT27, KLK8, AKAP10, ATF5, NTNG1, STAB1, MLC1, DOCK9, LARS2, SEZ6L, CNTNAP2, GPR78, CNTN6, PCLO,
DBNL, SLC39A3, ERVW-1, SRRT, IMPACT, MBD5, DOK5, SLC17A7, SLC17A6, TRPC7, NPAS3, NOD2, LHX5, USP46, MPPE1, DCTN5, MCHR2, GRIN3A, ABCA13, SP8, AFG1L, TAAR6, MIR206, PPIEL, MIR2682,
ACADS, ADCY3, ADM, ADRA1A, AKT2, APP, ARRB2, ATP1A1, BDKRB2, CACNA1A, CACNA1B, CALR, CDH7, CDH17, CHRNA2, DGKB, DBN1, DLG2, EHHADH, FGFR2, GABRG1, GABRR1, GABRR2, GAD2, GAP43,
GNB3, GRID1, GRIK5, GRM4, GSK3A, HIF1A, HINT1, HLA-DRB4, HLA-E, HTR4, IL2RB, ITIH4, LDHA, MAP2, ME2, MLLT3, NDUFV3, NEFM, NEFL, NTRK1, ROR1, PDE9A, PFKFB3, PMCH, PPARD,
PPID, PPP2R2C, PPP3CC, PRKCZ, PRODH, SFRP1, SRSF3, SLC1A1, SLC1A6, SLC5A3, SLC6A13, SRPK2, STK4, TSHB, VIPR2, FGF17, HCAR3, CHRNA6, TMSB10, ARHGEF10, ZNF592, GLYAT, RACK1, LBX1, CPLX2,
CPLX1, PLCB1, ASTN2, FBXL3, FGF20, DAZAP1, CACNG5, DKK4, FOXP3, GAL, PLEKHO1, MRPS33, TUBA8, GNB1L, ULK4, SEPTIN11, FSTL5, BMAL2, CHMP1B, BHLHE41, PIP4K2C, DIXDC1, KCTD12, DORIP1, PHETA1,
CNTN4, PLCXD3
